ARPC5L (Homo sapiens): relations recorded in curated interaction databases

ARPC5L interacts with ACTB (IntAct/BioGRID) [PMID 26496610, 35271311]; ACTG1 (BioGRID) [PMID 35271311]; ACTN4 (BioGRID) [PMID 35271311]; ACTR2 (IntAct/DIP/BioGRID) [PMID 22939629, 24981860, 26344197, 26496610, 26655834, 35271311]; ACTR3 (IntAct/DIP/BioGRID) [PMID 22939629, 24981860, 26344197, 26655834, 28514442, 33961781 and 1 more]; ACTR3B (IntAct/BioGRID) [PMID 17353931, 24981860, 28514442, 33961781]; ANLN (IntAct/BioGRID) [PMID 26496610, 31586073]; ARL8B (BioGRID) [PMID 35271311]; ARPC1A (IntAct/DIP/BioGRID) [PMID 22939629, 24981860, 26344197, 26655834, 33961781]; ARPC1B (IntAct/DIP/BioGRID) [PMID 22939629, 24981860, 26186194, 26344197, 26655834, 28514442 and 1 more]; ARPC2 (IntAct/DIP/BioGRID) [PMID 22863883, 22939629, 24981860, 26344197, 26655834, 35271311]; ARPC3 (IntAct/DIP/BioGRID) [PMID 22863883, 22939629, 24981860, 26186194, 26344197, 26655834 and 3 more]; ARPC4 (IntAct/DIP/BioGRID) [PMID 16169070, 22863883, 22939629, 24981860, 26344197, 26655834 and 3 more]; ARPC5 (DIP/BioGRID) [PMID 22863883, 24981860, 26655834]; ARRB2 (IntAct/BioGRID) [PMID 17620599]; BCAR1 (IntAct) [PMID 28007913]; BMI1 (IntAct) [PMID 34316702]; BTF3 (BioGRID) [PMID 33644029]; CACNG3 (HPRD) [PMID 16169070]; CALD1 (BioGRID) [PMID 35271311]; CALM1 (BioGRID) [PMID 35271311]; CALM2 (BioGRID) [PMID 35271311]; CALM3 (BioGRID) [PMID 35271311]; CALU (BioGRID) [PMID 22863883]; CAPZA2 (IntAct/BioGRID) [PMID 26496610].
ARPC5L interacts with CAPZB (BioGRID) [PMID 26344197, 35271311]; CDK2 (IntAct/BioGRID) [PMID 26496610]; CDK9 (BioGRID) [PMID 26209609]; CFTR (IntAct/BioGRID) [PMID 26618866, 29924966]; CHMP4B (BioGRID) [PMID 31586073]; CHURC1 (BioGRID) [PMID 24981860]; CTBP1 (IntAct) [PMID 31041561]; CTTN (BioGRID) [PMID 35271311]; DAPK1 (IntAct/BioGRID) [PMID 32707033]; DBN1 (IntAct/BioGRID) [PMID 26496610]; DBNL (BioGRID) [PMID 35271311]; DYRK1A (BioGRID) [PMID 30773093]; ESR1 (IntAct/BioGRID) [PMID 31527615]; ESR2 (BioGRID) [PMID 29509190]; EZH2 (BioGRID) [PMID 36517590]; FANCD2 (BioGRID) [PMID 31180492]; FHIP1B (IntAct) [PMID 34882091]; FLNA (IntAct/BioGRID) [PMID 26496610]; GADD45G (IntAct/BioGRID) [PMID 21988832, 32296183]; HDAC6 (BioGRID) [PMID 35676659]; HNRNPH1 (BioGRID) [PMID 26760575]; HSPA5 (BioGRID) [PMID 36042349]; IQGAP1 (IntAct/BioGRID) [PMID 26496610]; KIF14 (BioGRID) [PMID 31586073]; LIMA1 (IntAct/BioGRID) [PMID 26496610].
ARPC5L interacts with MAPT (IntAct) [PMID 35063084]; MOV10 (BioGRID) [PMID 22658674]; MYC (BioGRID) [PMID 35013218]; MYH11 (IntAct/BioGRID) [PMID 26496610]; MYH9 (IntAct/BioGRID) [PMID 26496610]; MYO18A (IntAct/BioGRID) [PMID 26496610]; MYO19 (IntAct/BioGRID) [PMID 26496610]; MYO5C (IntAct/BioGRID) [PMID 26496610]; NPC1 (BioGRID) [PMID 33144569]; NSMF (IntAct) [PMID 32296183]; NUPR1 (BioGRID) [PMID 32780723]; NXF1 (BioGRID) [PMID 22658674]; PAK1 (IntAct/BioGRID) [PMID 31980649]; PDLIM7 (IntAct/BioGRID) [PMID 26496610]; PRKACA (BioGRID) [PMID 22863883]; RAB27A (IntAct/BioGRID) [PMID 30833792]; RNF38 (BioGRID) [PMID 35568845]; SH3BGRL (IntAct/BioGRID) [PMID 31980649]; SH3GL1 (BioGRID) [PMID 22863883]; SHANK3 (IntAct/BioGRID) [PMID 21653829]; SIK2 (BioGRID) [PMID 33947818]; SOX2 (BioGRID) [PMID 21280222]; SPHK1 (IntAct) [PMID 25216046]; STK26 (BioGRID) [PMID 35271311]; SYNPO (IntAct/BioGRID) [PMID 26496610].
ARPC5L interacts with TNIP2 (BioGRID) [PMID 27609421]; TRMT10A (BioGRID) [PMID 22863883]; TWNK (IntAct/BioGRID) [PMID 26496610]; UFD1 (BioGRID) [PMID 26344197]; USP22 (BioGRID) [PMID 35271311]; XPO1 (BioGRID) [PMID 26673895].
ARPC5L is in a complex with ACTR2 (IntAct) [PMID 14681455, 26655834, 32661131]; ACTR3 (IntAct) [PMID 14681455, 26655834, 32661131]; ACTR3B (IntAct) [PMID 14681455, 26655834, 32661131]; ARPC1A (IntAct) [PMID 14681455, 26655834, 32661131]; ARPC1B (IntAct) [PMID 14681455, 26655834, 32661131]; ARPC2 (IntAct) [PMID 14681455, 26655834, 32661131]; ARPC3 (IntAct) [PMID 14681455, 26655834, 32661131]; ARPC4 (IntAct) [PMID 14681455, 26655834, 32661131].